Organism: Homo sapiens
Source: Enrichr library Rummagene signatures
Set type: gene sets mined from supplementary tables of open-access papers
Resource: https://rummagene.com/

Labelled up (189):
ACOT7, ACSL1, ADI1, AHDC1, AKR1C1, AKR1C2, AKR1C3, AKR1C4, ALDH7A1, ARL6IP4, ARMC6, ATF7, BAZ1A, BCAT1, BCL11A, BCR, BYSL, CDC40, CDK1, CDK6, CDK9, CHD3, CHTF18, CHURC1-FNTB, CIAPIN1,
COPG2, CORO1C, CPNE2, CTPS1, CUX1, CXXC1, CYRIA, DDAH2, DDX20, DHPS, DNAAF5, DNAJC7, DNMT1, DOK1, DOK3, DUS3L, EBF1, ETV6, F13A1, FABP5, FABP5P3, FAF1, FANCI, FEN1, FES,
FMNL2, FNTB, FPGS, FRG1, GALNT7, GAR1, GAS7, GNA15, GSN, GTF3C2, HAT1, HBA1, HBA2, HBG1, HBG2, HEATR3, HIP1, HMGB2, HMGB3, HSPA2, IGF2BP3, INF2, INPPL1, INTS1, INTS7,
KDM1A, KPNA2, LAT2, LGALS1, LIG3, LIMD1, LPCAT2, LRRC41, MARCKSL1, MCM2, MCM3, MED12, MED13L, MED16, METTL1, MPP1, MSH6, MTMR12, MYBBP1A, MYO18A, MYOF, NASP, NCAPD2, NCAPD3, NCAPG,
NCAPH, NCF1, NCF1B, NCF1C, NPM3, NR3C1, NSMCE1, NUDT1, PABPC4, PAN3, PARN, PCNA, PES1, PEX19, PFDN1, PIK3AP1, PIK3CG, PLA2G4A, PLXNB2, PM20D2, POLD2, POLR1G, PPIL4, PPM1A, PPM1F,
PPP1R14B, PPP2R1B, PRDX1, PRRC2A, PSMB5, PTPRE, PUM1, PUM3, PYGL, QPRT, RABL6, RB1, RCOR1, RNASEH2A, RNF2, RPE, RPEL1, RPL38, RUNX1, SATB1, SLC1A5, SLC27A2, SLC27A3, SMARCC1, SMC2,
SMC4, SMC5, SMN1, SMN2, SNRPF, SORD, SPECC1, SRCAP, SSH3, STMN1, STRN4, TAF9B, TARBP1, TBCEL, TIMM8B, TIPE2, TNS3, TOMM34, TOP1, TPPP3, TRAPPC11, TST, TTC28, TTC4, TTI1,
TUBA1C, TUBA8, TUBB6, UBAP2, UBASH3B, UBR7, UHRF1, USP13, VAT1L, WDR12, WDR4, YBX3, ZEB2, ZHX2

Set: PMC8490503-thnov11p9519s7.xlsx-Protein Up - Buffer Zone-Gene
Study: PMC8490503
